Organism: Rattus norvegicus
Source: Gene Ontology annotations
Aspect: biological process
Evidence codes: IEA electronic annotation

Genes annotated directly (1):
- Cda (cytidine deaminase): involved in, IEA

Further genes annotated to more specific terms (33):
- Cmpk1 (cytidine/uridine monophosphate kinase 1)
- Dpyd (dihydropyrimidine dehydrogenase)
- Cad (carbamoyl-phosphate synthetase 2, aspartate transcarbamylase, and dihydroorotase)
- Uckl1 (uridine-cytidine kinase 1-like 1)
- Ak3 (adenylate kinase 3)
- ENSRNOG00000062879
- Dpys (dihydropyrimidinase)
- Nme3 (NME/NM23 nucleoside diphosphate kinase 3)
- Uck2 (uridine-cytidine kinase 2)
- Upp2 (uridine phosphorylase 2)
- Ctps1 (CTP synthase 1)
- Nt5m (5',3'-nucleotidase, mitochondrial)
- Dhodh (dihydroorotate dehydrogenase)
- Nt5c3a (5'-nucleotidase, cytosolic IIIA)
- Nme2 (NME/NM23 nucleoside diphosphate kinase 2)
- Nt5c (5', 3'-nucleotidase, cytosolic)
- Nme4 (NME/NM23 nucleoside diphosphate kinase 4)
- Uck1 (uridine-cytidine kinase 1)
- Upb1 (beta-ureidopropionase 1)
- Nme5 (NME/NM23 family member 5)
- Entpd4 (ectonucleoside triphosphate diphosphohydrolase 4)
- Nme7 (NME/NM23 family member 7)
- Ak9 (adenylate kinase 9)
- Nme6 (NME/NM23 nucleoside diphosphate kinase 6)
- Entpd7 (ectonucleoside triphosphate diphosphohydrolase 7)
- Ctps2 (CTP synthase 2)
- Nme1 (NME/NM23 nucleoside diphosphate kinase 1)
- Entpd5 (ectonucleoside triphosphate diphosphohydrolase 5)
- Upp1 (uridine phosphorylase 1)
- Umps (uridine monophosphate synthetase)
- Uprt (uracil phosphoribosyltransferase homolog)
- Entpd6 (ectonucleoside triphosphate diphosphohydrolase 6)
- Dck (deoxycytidine kinase)

GO term: pyrimidine ribonucleotide metabolic process
The chemical reactions and pathways involving a pyrimidine ribonucleotide, a compound consisting of nucleoside (a pyrimidine base linked to a ribose sugar) esterified with a phosphate group at either the 3' or 5'-hydroxyl group of the sugar.
Identifier: GO:0009218
Synonyms: pyrimidine ribonucleotide metabolism
Parent terms: is a pyrimidine nucleotide metabolic process; is a ribonucleotide metabolic process
Child terms with annotated genes: pyrimidine ribonucleotide biosynthetic process (23); pyrimidine ribonucleotide catabolic process (13); CMP metabolic process (11); CTP metabolic process (18); TMP metabolic process (3); UDP metabolic process (8); UMP metabolic process (16); UTP metabolic process (11); CDP metabolic process (2)
